LY6S-AS1 (Homo sapiens): relations recorded in curated interaction databases

LY6S-AS1 interacts with APEX1 (BioGRID) [PMID 28986522].